Organism: Xenopus tropicalis
Source: Gene Ontology annotations
Aspect: cellular component
Evidence codes: IBA biological aspect of ancestor; IEA electronic annotation; ISS sequence or structural similarity

Genes annotated directly (1):
- rtn2 (reticulon 2): located in, ISS; IEA

Genes annotated directly: located in, IEA (17):
- parva (parvin alpha)
- fbp2 (fructose-bisphosphatase 2)
- smn1 (survival of motor neuron 1)
- neb (nebulin)
- ttn (titin)
- kcnn2 (potassium channel, calcium activated intermediate/small conductance subfamily N alpha, member 2)
- dst (dystonin)
- kcnn1 (potassium channel, calcium activated intermediate/small conductance subfamily N alpha, member 1)
- mypn (myopalladin)
- frg1 (FSHD region gene 1)
- obscn (obscurin, cytoskeletal calmodulin and titin-interacting RhoGEF)
- trim63 (tripartite motif containing 63)
- palld (palladin, cytoskeletal associated protein)
- unc45b (unc-45 myosin chaperone B)
- LOC100144954 (uncharacterized LOC100144954)
- kcnn3 (potassium calcium-activated channel subfamily N member 3)
- parvb (parvin beta)

Genes annotated directly: located in, IEA | is active in, IBA (10):
des, ldb3, myoz1, myoz2, myoz3, nebl, nrap, pdlim1, pdlim3, tcap

Genes annotated directly: is active in, IBA (21):
- casq2 (calsequestrin 2)
- stub1 (STIP1 homology and U-box containing protein 1, E3 ubiquitin protein ligase)
- actn4 (actinin alpha 4)
- csrp2 (cysteine and glycine rich protein 2)
- actn3 (actinin alpha 3)
- csrp1 (cysteine and glycine rich protein 1)
- csrp3 (cysteine and glycine rich protein 3)
- casq1 (calsequestrin 1)
- fhl2 (four and a half LIM domains 2)
- nexn (nexilin F-actin binding protein)
- actn2 (actinin alpha 2)
- pdlim4 (PDZ and LIM domain 4)
- ppp1r12a (protein phosphatase 1 regulatory subunit 12A)
- fhl3 (four and a half LIM domains 3)
- synpo (synaptopodin)
- c7h10orf71 (chromosome 7 C10orf71 homolog)
- synpo2 (synaptopodin 2)
- synpo2l (synaptopodin 2-like)
- pdlim5 (PDZ and LIM domain 5)
- fhl5 (four and a half LIM domains 5)
- actn1 (actinin alpha 1)

GO term: Z disc
Platelike region of a muscle sarcomere to which the plus ends of actin filaments are attached.
Identifier: GO:0030018
Synonyms: Z band; Z disk; Z line
Parent terms: is a cellular anatomical structure; part of I band
